# 232271-19-1

Organism: Homo sapiens
Source: DSigDB
Evidence: Therapeutic Target Database

Inhibitor (4):
- ITGB1 (integrin subunit beta 1)
- ITGB7 (integrin subunit beta 7)
- ITGA4 (integrin subunit alpha 4)
- ITGAV (integrin subunit alpha V)
